Organism: Sus scrofa
Source: Gene Ontology annotations
Aspect: biological process
Evidence codes: IBA biological aspect of ancestor; IEA electronic annotation; ISS sequence or structural similarity

Genes annotated directly (4):
- DOCK10 (dedicator of cytokinesis 10): involved in, IEA
- GAPT (GRB2 binding adaptor protein, transmembrane): involved in, IBA
- MEF2C (myocyte enhancer factor 2C): involved in, ISS
- TNFRSF13B (TNF receptor superfamily member 13B): involved in, IBA

Further genes annotated to more specific terms (1):
TNFAIP3

GO term: B cell homeostasis
The process of regulating the proliferation and elimination of B cells such that the total number of B cells within a whole or part of an organism is stable over time in the absence of an outside stimulus.
Identifier: GO:0001782
Synonyms: B lymphocyte homeostasis; B-cell homeostasis; B-lymphocyte homeostasis
Parent terms: is a lymphocyte homeostasis
Child terms with annotated genes: B-1 B cell homeostasis (1)
